spheroid cell during cellular response to pheromone
Schizosaccharomyces pombe, PomBase single-locus phenotype annotations

A cell morphology phenotype in which a cell is shaped in the form of a spheroid during a cellular response to a pheromone. In spheroid cells, there is much less difference between the long and short axes of the cell than in wild type. Spheroid cells may shorter than normal, with approximately the same diameter as normal, or they may be enlarged.

Identifier: FYPO:0006538
Synonyms: rounded cell during cellular response to pheromone
Parent terms: is a spheroid cell

Genes whose perturbation gives this phenotype (1):
- scd1 (RhoGEF Scd1): scd1delta (deletion, microscopy) PMID:24147005
